Compounds and their targets, Probes & Drugs
Organism: Homo sapiens

PD224585: PSMB8 (covalent)
PD224586: PSMB8 (covalent)
PD224587: PSMB8 (covalent)
PD224588: PSMB8 (covalent)
PD224589: PSMB8 (covalent)
PD224591: PSMB8 (covalent)
PD224592: PSMB8 (covalent)
PD224593: PSMB8 (covalent)
PD224594: PSMB8 (covalent)
PD224595: PSMB8 (covalent)
PD224598: PSMB8 (covalent)
PD224599: PSMB8 (covalent)
PD224600: PSMB8 (covalent)
PD224603: PSMB8 (covalent)
PD224604: PSMB8 (covalent)
PD224607: PSMB8 (covalent)
PD224608: PSMB8 (covalent)
PD224609: PSMB8 (covalent)
PD224612: PSMB8 (covalent)
PD224617: PSMB8 (covalent)
PD224620: PSMB8 (covalent)
PD224624: PSMB8 (covalent)
PD224625: PSMB8 (covalent)
PD224520: PSMB8 (covalent; biochemical pActivity 4.02)
PD224544: PSMB8 (covalent; biochemical pActivity 4.02)
PD224558: PSMB8 (covalent; biochemical pActivity 4.07)
PD224553: PSMB8 (covalent; biochemical pActivity 4.08)
PD224565: PSMB8 (covalent; biochemical pActivity 4.09)
PD224548: PSMB8 (covalent; biochemical pActivity 4.1)
PD224561: PSMB8 (covalent; biochemical pActivity 4.12)
PD224555: PSMB8 (covalent; biochemical pActivity 4.17)
PD224526: PSMB8 (covalent; biochemical pActivity 4.22)
PD224540: PSMB8 (covalent; biochemical pActivity 4.31)
PD224523: PSMB8 (covalent; biochemical pActivity 4.37)
PD224519: PSMB8 (covalent; biochemical pActivity 4.44)
PD224560: PSMB8 (covalent; biochemical pActivity 4.55)
PD224535: PSMB8 (covalent; biochemical pActivity 4.57)
PD224543: PSMB8 (covalent; biochemical pActivity 4.59)
PD224562: PSMB8 (covalent; biochemical pActivity 4.7)
PD224559: PSMB8 (covalent; biochemical pActivity 4.74)
